# mmu-miR-708-3p

Organism: Mus musculus
Source: DIANA-TarBase v9

Targets supported by HITS-CLIP (5):
- Ei24 (etoposide induced 2.4 mRNA)
- Atxn3 (ataxin 3)
- Peg3 (paternally expressed 3)
- Slc37a3 (solute carrier family 37 (glycerol-3-phosphate transporter), member 3)
- Rbms1 (RNA binding motif, single stranded interacting protein 1)
